Set: 15090461-Table3
Species: Homo sapiens
Database: Harmonizome dataset GeneSigDB Published Gene Signatures
Study: PMID:15090461
Link: http://genesigdb.org/genesigdb/signaturedetail.jsp?signatureId=15090461-Table3
Set type: PubMedID
Association: gene-PubMedID associations by PubMedID of publication reporting gene signature
Measurement: association by data aggregation

Genes (31):
ABCB1, ARHGEF17, CCNG2, CD109, CD163, CD93, CYYR1, ELN, ERG, FAM30A, FCGR3A, FHL1, FN1, GUCY1B1, HLA-DPA1, HLA-DPB1, HLA-DRA, IFI16, LAT2, LYPLA2, NUDT10, PECAM1, PLCB1, PROM1, PXDN,
RGL1, SBF2, SELL, SLC2A5, SPP1, TLR2
